microRNA set: CCDC137
Species: Homo sapiens
Database: miEAA, miRTarBase mature

microRNAs (47):
hsa-miR-513b-3p hsa-miR-19a-3p hsa-miR-1910-3p hsa-miR-1208 hsa-miR-519a-3p hsa-miR-93-5p hsa-miR-526b-3p hsa-miR-130a-3p hsa-miR-6511a-5p hsa-miR-892c-3p hsa-miR-6810-5p hsa-miR-17-5p hsa-miR-615-3p hsa-miR-301a-3p hsa-miR-3666 hsa-miR-6763-5p hsa-miR-155-5p hsa-miR-4725-3p hsa-miR-6780b-5p hsa-miR-452-5p hsa-miR-3714 hsa-miR-4676-3p hsa-miR-4747-5p hsa-miR-106b-5p hsa-miR-877-3p
hsa-miR-20a-5p hsa-miR-450a-2-3p hsa-miR-301b-3p hsa-miR-519d-3p hsa-miR-4659a-3p hsa-miR-519b-3p hsa-miR-223-5p hsa-miR-5196-5p hsa-miR-130b-3p hsa-miR-2110 hsa-miR-4295 hsa-miR-605-3p hsa-miR-4659b-3p hsa-miR-20b-5p hsa-miR-6875-3p hsa-miR-454-3p hsa-miR-106a-5p hsa-miR-3150a-3p hsa-miR-4271 hsa-miR-519c-3p hsa-miR-6857-5p hsa-miR-19b-3p
